# Abnormal Photoreceptor Connecting Cilium Morphology MP:0014059

Organism: Mus musculus
Source: Enrichr library MGI Mammalian Phenotype Level 4 2024
Set type: genes associated with a phenotype
Resource: http://www.informatics.jax.org/

Genes (11):
Agtpbp1, Arl2bp, Cep78, Cx3cr1, Enkd1, Fam161a, Hsp90aa1, Pcare, Sdccag8, Spata7, Ttll3
